Transcription factor: ZNF428 (zinc finger protein 428)
Species: Homo sapiens
Database: ChEA3 tissue library, adipose
Content: genes co-expressed with the factor in samples of this tissue

Co-expressed genes (300):
WDR18, LAGE3, CARD19, DNAL4, INAFM1, NOP10, THAP3, PLPPR2, NUBP2, GALNS, NAA80, BCKDHA, XKR8, TRIP6, GPBAR1, SNAI3, FAM86C2P, DOK5, TIGD2, NDUFAB1, MRPL48, COQ4, PCDHGB2, RABAC1, RHOG,
UBIAD1, GNG5, AC006116.27, FSD1, PPP1CA, SLC67A1-AS, XAB2, PARD6G, RP11-424C20.2, AC004158.1, UBQLNL, MRPS21P1, PPP1R26P4, NEU1, RP11-325P15.1, ATP5F1D, FOXF2, THAP12P2, TUFM, GDPD1, VSIG2, KDM4A, RNF123, XK, DCDC2,
TBC1D22A, MTATP6P2, RP5-877J2.1, TIMMDC1, CEBPB, OAZ3, TUBD1, GGH, STUM, CABP4, RCCD1, PATZ1, C1orf122, RP11-315D16.2, CSTF1, SCAND1, PHPT1, NPTXR, NUDT16L1, DGCR6L, JOSD2, ANTKMT, DOHH, MRPS34, RPS26,
SLC39A3, OXLD1, METTL6, DUSP11, ACHE, POP7, TMEM213, MRPL28, UBL5, ALKBH7, FKBP8, CRPPA, SSNA1, MZT2B, GUK1, FAM174C, FDX2, SH3GL1, TSR3, COPE, NAA38, PTRHD1, WDR76, CUTA, BOLA1,
AURKAIP1, BBLN, ELOB, MCRIP1, AC004967.7, SURF2, SLX9, HPSE, FBXL15, STK25, TSPO, YIF1A, SAC3D1, SDHAF1, SIRT6, RHOD, HEXIM1, SLC33A2, MRPS24, UBTD1, MICOS13, MRPL43, POGLUT1, ZSCAN2, LA16C-431H6.6,
ENDOG, MRPS12, LIN7B, NCBP2AS2, MPG, TRAPPC6A, TMED4, COMMD5, UQCC4, CHLSN, NDUFA11, SLC38A6, NT5C, RP11-488C13.1, MRPL4, MRPS26, PDGFC, TMUB1, TMEM187, CCDC106, ZNHIT2, FASTK, COX8A, PIGM, TSSC4,
FBXW11, COG2, MIEN1, LNX2, MRPL34, CHCHD2, DPM3, NICOL1, CAVIN3, GTF3C2, ZNF524, NRF1, LSM4, BORCS6, NFKBIL1, MBD3, UQCR11, BOLA2B, PAOX, CTU1, ZNF787, STX10, DNPH1, MRPL41, TSPAN4,
BAD, C8orf82, NHP2, DNAJC15, MLST8, PRDX5, JTB, DDA1, ROMO1, NOSIP, RPS19BP1, PIERCE1, BSG, NDUFB11, PTDSS2, DUSP23, MACROD1, KPTN, YIPF2, PIN1, ECI1, TIMM13, SEC61B, AP2S1, MLF2,
NUDT8, RPUSD1, HRK, CDC34, CYB561D2, TMEM160, EMC6, NDUFS8, TBCB, FAUP1, TIMM17B, CCDC127, FAM89B, C19orf73, TMEM147, CLPP, SPSB2, ADRM1, LYSMD3, MIIP, EXOSC4, DDT, PEX10, SELENOM, PGP,
PGLS, SLC25A11, TMEM250, CPTP, B3GAT3, COX5B, TSEN34, MRM1, FBXW9, MRPL38, C19orf53, UBL7, BCAT2, PAXX, SUOX, TRMT61A, RPP25L, TNNT1, ZNF511, TMEM115, POLR2L, MRPL23, ADCK5, TRAPPC1, RPL36,
COPS9, TUSC1, ABHD8, UBXN6, FBXW5, OAZ1, PAPSS1, RHBDL1, CIAO2B, PTRH1, METTL26, ETHE1, NME3, PDF, PRELID1, UQCRQ, BLOC1S4, CTD-2265D6.2, GEMIN7, TMEM161A, HSPBP1, NDUFC2, ISOC2, ZNF837, FLYWCH2,
NR2F6, THAP8, SSR4, CH17-64J14.4, POLR2I, NDUFA13, TPRA1, GAMT, PCNX3, TMEM129, YIF1B, ABHD16B, AKAP19, RBM42, B3GALT6, BABAM1, SERF2, ZFPL1, ABHD5, DNLZ, NDUFB10, TJAP1, VPS37D, TAF6L, HSD11B1L
